H2BC13 (Homo sapiens): relations recorded in curated interaction databases

H2BC13 interacts with ADARB1 (BioGRID) [PMID 32433965]; AGR2 (BioGRID) [PMID 30575818]; AP2M1 (IntAct/BioGRID) [PMID 32296183]; APEX1 (BIND) [PMID 15674341]; ARHGAP24 (BioGRID) [PMID 36168627]; ARMC1 (IntAct/BioGRID) [PMID 26186194, 28514442, 33961781]; ATAD5 (IntAct/BioGRID) [PMID 30021884]; ATF2 (BIND) [PMID 15546613]; ATRX (BioGRID) [PMID 23329831]; BTF3 (BioGRID) [PMID 33644029]; CAND1 (IntAct/BioGRID) [PMID 21145461]; CD81 (BioGRID) [PMID 23463506]; CDC42 (BioGRID) [PMID 31478661]; CDK7 (BioGRID) [PMID 36042349]; CDK9 (BioGRID) [PMID 26209609]; CEP78 (IntAct/BioGRID) [PMID 30021884]; CFTR (IntAct) [PMID 36012204]; CIT (BioGRID) [PMID 31586073]; CROCCP2 (IntAct/BioGRID) [PMID 30021884]; CTBP1 (BioGRID) [PMID 36688959]; CTNNB1 (BIND) [PMID 15735679]; CUL1 (IntAct/BioGRID) [PMID 21145461]; DAXX (BioGRID) [PMID 25416818]; DDX5 (BIND) [PMID 15660129]; DGUOK (IntAct/BioGRID) [PMID 26186194, 28514442, 33961781].
H2BC13 interacts with DNAAF2 (IntAct/BioGRID) [PMID 26186194, 28514442, 33961781]; DOK2 (IntAct/BioGRID) [PMID 31980649]; DOT1L (BioGRID) [PMID 35850772]; E2F1 (BIND) [PMID 11799066, 11799067]; E2F4 (BIND) [PMID 11799066, 11799067, 15525513, 15782160]; EFTUD2 (BioGRID) [PMID 28515276]; ELK4 (IntAct/BioGRID) [PMID 31980649]; EP300 (BIND) [PMID 11314031]; ESR1 (IntAct/BioGRID) [PMID 31527615]; FANCD2 (BioGRID) [PMID 31180492]; GABARAP (IntAct) [PMID 20562859]; GABARAPL1 (IntAct) [PMID 20562859]; GABARAPL2 (IntAct) [PMID 20562859]; GPM6A (BioGRID) [PMID 33961781]; GRB2 (IntAct/BioGRID) [PMID 31980649]; H2AB2 (IntAct/BioGRID) [PMID 32296183]; H2AB3 (IntAct/BioGRID) [PMID 32296183]; H2AC1 (DIP) [PMID 23396353]; H2AC4 (IntAct/BioGRID) [PMID 30021884]; H2AC8 (IntAct/BioGRID) [PMID 30021884]; H2BC1 (IntAct/BioGRID) [PMID 26186194, 28514442, 33961781]; H2BC21 (BioGRID) [PMID 35271311]; H2BC26 (BioGRID) [PMID 33961781]; H3-4 (IntAct/BioGRID) [PMID 30021884]; H3-7 (BioGRID) [PMID 30021884].
H2BC13 interacts with H3C13 (IntAct) [PMID 30021884]; H3C14 (IntAct) [PMID 30021884]; H3C15 (IntAct) [PMID 30021884]; H4C1 (BIND/IntAct/BioGRID) [PMID 15688035, 30021884]; H4C11 (BIND/IntAct/BioGRID) [PMID 15688035, 30021884]; H4C12 (BIND/IntAct/BioGRID) [PMID 15688035, 30021884]; H4C13 (BIND/IntAct/BioGRID) [PMID 15688035, 30021884]; H4C14 (BIND/IntAct/BioGRID) [PMID 15688035, 30021884]; H4C15 (BIND/IntAct/BioGRID) [PMID 15688035, 30021884]; H4C16 (BIND/IntAct/BioGRID) [PMID 15688035, 30021884]; H4C2 (BIND/IntAct/BioGRID) [PMID 15688035, 30021884]; H4C3 (BIND/IntAct/BioGRID) [PMID 15688035, 30021884]; H4C4 (BIND/IntAct/BioGRID) [PMID 15688035, 30021884]; H4C5 (BIND/IntAct/BioGRID) [PMID 15688035, 30021884]; H4C6 (BIND/IntAct/BioGRID) [PMID 15688035, 30021884]; H4C8 (BIND/IntAct/BioGRID) [PMID 15688035, 30021884]; H4C9 (BIND/IntAct/BioGRID) [PMID 15688035, 30021884]; HAX1 (IntAct/BioGRID) [PMID 26186194, 28514442, 33961781]; HDAC1 (BIND) [PMID 15674334]; HDAC2 (BioGRID) [PMID 30737378]; HDAC6 (BioGRID) [PMID 30009671]; HEXIM1 (BioGRID) [PMID 29845934]; HMGA1 (BioGRID) [PMID 35271311]; HMGA2 (BioGRID) [PMID 36835656]; HNRNPD (BioGRID) [PMID 26318153].
H2BC13 interacts with HNRNPU (IntAct/BioGRID) [PMID 26496610]; ICAM1 (BioGRID) [PMID 23463506]; IGSF8 (BioGRID) [PMID 23463506]; ITGA4 (BioGRID) [PMID 22623428]; JPH2 (IntAct/BioGRID) [PMID 30021884]; JUN (BIND) [PMID 15546613]; KDM5A (BIND) [PMID 15949438]; KIF14 (BioGRID) [PMID 31586073]; KIF20A (BioGRID) [PMID 31586073]; KIF21A (IntAct/BioGRID) [PMID 30021884]; KPNA4 (IntAct) [PMID 22810585]; LARP7 (BioGRID) [PMID 26725010, 29845934]; LCK (IntAct/BioGRID) [PMID 31980649]; MAGIX (IntAct/BioGRID) [PMID 30021884]; MAP1B (BioGRID) [PMID 35777956]; MAPK7 (IntAct/BioGRID) [PMID 31980649]; MCM2 (BioGRID) [PMID 25963833]; MCM5 (BioGRID) [PMID 25963833]; MED1 (BIND) [PMID 15989967]; MED21 (BIND) [PMID 15989967]; MEN1 (BioGRID) [PMID 35850772]; MEPCE (BioGRID) [PMID 29845934]; MITF (BIND) [PMID 15716956]; MYC (BIND/IntAct/BioGRID) [PMID 15856024, 17314511]; NAA40 (BioGRID) [PMID 33916271].
H2BC13 interacts with NOP53 (IntAct/BioGRID) [PMID 30021884]; NTRK1 (BioGRID) [PMID 25921289]; NUFIP1 (IntAct/BioGRID) [PMID 26186194, 28514442, 33961781]; NUP50 (IntAct/BioGRID) [PMID 30021884]; OSBPL9 (IntAct/BioGRID) [PMID 19615732]; PARP1 (DIP) [PMID 23396353]; PAX3 (BIND) [PMID 15688035]; PINK1 (BioGRID) [PMID 31300519]; POLL (IntAct/BioGRID) [PMID 30021884]; POLR2A (BIND) [PMID 15899964]; POLRMT (BIND) [PMID 16079853]; PPM1G (BioGRID) [PMID 35271311]; PRC1 (BioGRID) [PMID 31586073]; PRKCB (IntAct/BioGRID) [PMID 31980649]; PSMA3 (BioGRID) [PMID 30009671]; PSMD14 (BioGRID) [PMID 30745168]; RB1 (BIND) [PMID 15716956, 15949438]; RBL2 (BIND) [PMID 15525513, 15949438]; RECQL (IntAct/DIP) [PMID 23396353]; RHOBTB1 (BIND) [PMID 15949438]; RIOK1 (BioGRID) [PMID 21081503]; SINHCAF (BioGRID) [PMID 22865885]; SIRT7 (BioGRID) [PMID 22586326]; SLFN11 (BioGRID) [PMID 33536335]; SMARCA4 (BIND) [PMID 15780937].
H2BC13 interacts with SMG5 (IntAct/BioGRID) [PMID 30021884]; SP1 (BIND) [PMID 11314031, 15674334]; SP3 (BIND) [PMID 11314031]; SPOP (BioGRID) [PMID 32905556]; SPRTN (BioGRID) [PMID 23254330]; TAF1 (BIND) [PMID 15899964]; TAF4B (BIND) [PMID 15601843]; TMEM196 (IntAct/BioGRID) [PMID 30021884]; TONSL (IntAct/BioGRID) [PMID 21113133]; TOP2A (BioGRID) [PMID 35271311]; TP53 (BIND/BioGRID) [PMID 15660129, 15674334, 15856012, 15989967, 16009130, 32807901]; TP63 (BIND) [PMID 15856012]; TP73 (BIND) [PMID 15856012, 15893728]; TRIM67 (BioGRID) [PMID 36215168]; USP16 (IntAct/BioGRID) [PMID 19615732]; VCAM1 (IntAct) [PMID 22623428]; VHL (BioGRID) [PMID 22234250]; VIRMA (BioGRID) [PMID 29507755]; XRCC5 (DIP) [PMID 23396353]; XRCC6 (DIP) [PMID 23396353]; YWHAG (IntAct/BioGRID) [PMID 36931259]; YWHAH (IntAct/BioGRID) [PMID 36931259]; ZBTB17 (BIND) [PMID 15856024, 16142238]; ZNF469 (IntAct/BioGRID) [PMID 30021884].